GO term: polar body extrusion after meiotic divisions
Species: Macaca mulatta
Database: Gene Ontology annotations
Description: The cell cycle process in which two small cells are generated, as byproducts destined to degenerate, as a result of the first and second meiotic divisions of a primary oocyte during its development to a mature ovum. One polar body is formed in the first division of meiosis and the other in the second division; at each division, the cytoplasm divides unequally, so that the polar body is of much smaller size than the developing oocyte. At the second division in which a polar body is formed, the polar body and the developing oocyte each contain a haploid set of chromosomes.
Identifier: GO:0040038
Parent terms: is a meiotic cytokinesis; part of female meiotic nuclear division
Aspect: biological process
Evidence codes: IBA biological aspect of ancestor; IEA electronic annotation

Genes annotated directly (4):
- ORC4 (origin recognition complex subunit 4): involved in, IEA
- SPIRE1 (spire type actin nucleation factor 1): involved in, IBA
- SPIRE2 (spire type actin nucleation factor 2): involved in, IBA; IEA
- WASHC5 (WASH complex subunit 5): involved in, IEA
